# Oligodendrocyte, White matter

Organism: Homo sapiens
Source: CellMarker 2.0
Tissue: White matter
Condition: normal

Marker genes (2):
- CNP (2',3'-cyclic nucleotide 3' phosphodiesterase): experiment (PMID 30747918)
- PLP1 (proteolipid protein 1): experiment (PMID 30747918)

Cell Ontology: CL:0000128
Papers: Altered human oligodendrocyte heterogeneity in multiple sclerosis. Nature 2019 (PMID 30747918)
